X-linked warfarin sensitivity
Danio rerio, Alliance of Genome Resources disease annotations

An inherited metabolic disorder that is characterized by bleeding complications when given warfarin for anticoagulation and that has material basis in variation in the F9 gene on chromosome Xq27.

Identifier: DOID:0080839
Synonyms: COUMARIN SENSITIVITY, X-LINKED
Parent terms: is a warfarin sensitivity
Evidence codes: IEA electronic annotation

Associated genes (2):
- f9a (coagulation factor IXa): implicated via orthology, IEA based on F9 (Hsa)
- f9b (coagulation factor IXb): implicated via orthology, IEA based on F9 (Hsa)
